Gene set: PMC10363146-41598 2023 38681 MOESM1 ESM.pdf-409-ZNF627 ZNF627
Species: Homo sapiens
Database: Enrichr library Rummagene transcription factors
Study: PMC10363146
Set type: gene sets mined from supplementary tables of open-access papers
Resource: https://rummagene.com/

Genes (27):
SEC11A, FZD5, RPEL1, CAPRIN1, RPE, GCC2, TAF3, METTL2B, NOC3L, MCM10, UTP18, DRC5, GMPS, HEATR1, CSGALNACT1, CDC5L, MARS2, NIPA2, ACVR1, METTL2A, NUP98, R3HDM1, IARS2, ATIC, MRPL3,
LONRF2, MAU2
